Organism: Xenopus laevis
Source: Gene Ontology annotations
Aspect: cellular component
Evidence codes: IEA electronic annotation; ISS sequence or structural similarity

Genes annotated directly (3):
- adrm1.L: part of, ISS
- psmc2.L: part of, ISS
- psmc5.S: part of, ISS

Genes annotated directly: part of, IEA (13):
psmd4.S, psmb9.S, psmd1.L, psmd1.S, psmd2.L, psmd3.S, psmb6.S, psmd2.S, sem1.S, psmd4.L, psmd13.S, psmb6.L, psmd3.L

Further genes annotated to more specific terms (39):
psma1.L psma1.S psma2.L psma3.L psma3.S psma4.L psma4.S psma5.L psma5.S psma6.L psma6.S psma7.L psma7.S psmb1.S psmb11.L psmb2.L psmb2.S psmb3.L psmb3.S psmb4.L psmb4.S psmb5.L psmb5.S psmb7.2.L psmb7.L
psmb7.S psmb8.L psmc3.S psmd14.S psmd7.L psmd7.S psmd8.L psmd8.S psme1.L psme1.S psme2.L psme3.L psme3.S psme4.L

GO term: proteasome complex
A large multisubunit complex which catalyzes protein degradation, found in eukaryotes, archaea and some bacteria. In eukaryotes, this complex consists of the barrel shaped proteasome core complex and one or two associated proteins or complexes that act in regulating entry into or exit from the core.
Identifier: GO:0000502
Synonyms: proteasome
Parent terms: is a intracellular protein-containing complex; is a endopeptidase complex
Child terms with annotated genes: proteasome core complex (30); proteasome accessory complex (18); spermatoproteasome complex (1)
